GO term: succinate-CoA ligase complex (GDP-forming)
Species: Macaca mulatta
Database: Gene Ontology annotations
Description: A heterodimeric enzyme complex, usually composed of an alpha and beta chain. Functions in the TCA cycle, hydrolyzing succinyl-CoA into succinate and CoA, thereby forming GTP.
Identifier: GO:0045244
Synonyms: succinyl-CoA synthetase, GDP-forming
Parent terms: is a succinate-CoA ligase complex
Aspect: cellular component
Evidence codes: IEA electronic annotation

Genes annotated directly (2):
- SUCLG1 (succinate-CoA ligase GDP/ADP-forming subunit alpha): part of, IEA
- SUCLG2 (succinate-CoA ligase GDP-forming subunit beta): part of, IEA
